Organism: Homo sapiens
Source: Gene Ontology annotations
Aspect: biological process
Evidence codes: IBA biological aspect of ancestor; IDA direct assay; IMP mutant phenotype; NAS non-traceable author statement

Genes annotated directly (41):
- CHMP1A (charged multivesicular body protein 1A): involved in, NAS PMID:19234443
- CHMP1B (charged multivesicular body protein 1B): involved in, NAS PMID:19234443
- CHMP2A (charged multivesicular body protein 2A): involved in, NAS PMID:19234443; IDA PMID:36604498
- CHMP2B (charged multivesicular body protein 2B): involved in, NAS PMID:19234443
- CHMP3 (charged multivesicular body protein 3): involved in, NAS PMID:19234443; IDA PMID:36604498
- CHMP4A (charged multivesicular body protein 4A): involved in, NAS PMID:19234443
- CHMP4B (charged multivesicular body protein 4B): involved in, NAS PMID:19234443; IMP PMID:21310966
- CHMP4C (charged multivesicular body protein 4C): involved in, NAS PMID:19234443
- CHMP5 (charged multivesicular body protein 5): involved in, NAS PMID:19234443
- CHMP6 (charged multivesicular body protein 6): involved in, NAS PMID:19234443
- CHMP7 (charged multivesicular body protein 7): involved in, NAS PMID:19234443
- CORO1C (coronin 1C): involved in, IDA PMID:30220460
- EXOC1 (exocyst complex component 1): involved in, NAS PMID:22420621
- EXOC2 (exocyst complex component 2): involved in, NAS PMID:22420621
- EXOC3 (exocyst complex component 3): involved in, NAS PMID:22420621
- EXOC4 (exocyst complex component 4): involved in, NAS PMID:22420621
- EXOC5 (exocyst complex component 5): involved in, NAS PMID:22420621
- EXOC6 (exocyst complex component 6): involved in, NAS PMID:22420621
- EXOC6B (exocyst complex component 6B): involved in, NAS PMID:22420621
- EXOC7 (exocyst complex component 7): involved in, NAS PMID:22420621
- EXOC8 (exocyst complex component 8): involved in, NAS PMID:22420621
- HGS (hepatocyte growth factor-regulated tyrosine kinase substrate): involved in, NAS PMID:19278655
- MVB12A (multivesicular body subunit 12A): involved in, NAS PMID:32424346
- MVB12B (multivesicular body subunit 12B): involved in, NAS PMID:32424346
- SH3GLB1 (SH3 domain containing GRB2 like, endophilin B1): involved in, IMP PMID:21068542
- SNF8 (SNF8 subunit of ESCRT-II): involved in, NAS PMID:18539118
- SPAST (spastin): involved in, IMP PMID:21310966
- STAM (signal transducing adaptor molecule): involved in, NAS PMID:19278655
- STAM2 (signal transducing adaptor molecule 2): involved in, NAS PMID:19278655
- TMCC1 (transmembrane and coiled-coil domain family 1): involved in, IDA PMID:30220460; IBA
- TSG101 (tumor susceptibility 101): involved in, NAS PMID:32424346
- UBAP1 (ubiquitin associated protein 1): involved in, NAS PMID:32424346
- VPS25 (vacuolar protein sorting 25 homolog): involved in, NAS PMID:18539118
- VPS28 (VPS28 subunit of ESCRT-I): involved in, NAS PMID:32424346
- VPS36 (vacuolar protein sorting 36 homolog): involved in, NAS PMID:18539118
- VPS37A (VPS37A subunit of ESCRT-I): involved in, NAS PMID:32424346
- VPS37B (VPS37B subunit of ESCRT-I): involved in, NAS PMID:32424346
- VPS37C (VPS37C subunit of ESCRT-I): involved in, NAS PMID:32424346
- VPS37D (VPS37D subunit of ESCRT-I): involved in, NAS PMID:32424346
- VPS4A (vacuolar protein sorting 4 homolog A): involved in, NAS PMID:19234443; IDA PMID:36604498
- VPS4B (vacuolar protein sorting 4 homolog B): involved in, NAS PMID:19234443

Complexes and other annotated entities (19):
- ESCRT-0 complex, STAM variant: involved in, NAS PMID:19278655
- ESCRT-0 complex, STAM2 variant: involved in, NAS PMID:19278655
- ESCRT-I complex, VPS37A-MVB12A variant: involved in, NAS PMID:32424346
- ESCRT-I complex, VPS37A-MVB12B variant: involved in, NAS PMID:32424346
- ESCRT-I complex, VPS37A-UBAP1 variant: involved in, NAS PMID:32424346
- ESCRT-I complex, VPS37B-MVB12A variant: involved in, NAS PMID:32424346
- ESCRT-I complex, VPS37B-MVB12B variant: involved in, NAS PMID:32424346
- ESCRT-I complex, VPS37B-UBAP1 variant: involved in, NAS PMID:32424346
- ESCRT-I complex, VPS37C-MVB12A variant: involved in, NAS PMID:32424346
- ESCRT-I complex, VPS37C-MVB12B variant: involved in, NAS PMID:32424346
- ESCRT-I complex, VPS37C-UBAP1 variant: involved in, NAS PMID:32424346
- ESCRT-I complex, VPS37D-MVB12A variant: involved in, NAS PMID:32424346
- ESCRT-I complex, VPS37D-MVB12B variant: involved in, NAS PMID:32424346
- ESCRT-I complex, VPS37D-UBAP1 variant: involved in, NAS PMID:32424346
- ESCRT-II complex: involved in, NAS PMID:18539118
- ESCRT-III complex: involved in, NAS PMID:19234443
- Exocyst, EXOC6 variant: involved in, NAS PMID:22420621
- Exocyst, EXOC6B variant: involved in, NAS PMID:22420621
- VPS4A/B complex: involved in, NAS PMID:19234443

Further genes annotated to more specific terms (4):
DNM1 DNM1L DNM2 SLC25A46

GO term: membrane fission
A process that is carried out at the cellular level which results in the separation of a single continuous membrane into two membranes.
Identifier: GO:0090148
Synonyms: membrane scission
Parent terms: is a membrane organization
Child terms with annotated genes: mitochondrial membrane fission (2); vesicle scission (2)
